# neuromuscular process controlling balance

Organism: Xenopus tropicalis
Source: Gene Ontology annotations
Aspect: biological process
Evidence codes: IEA electronic annotation

Any process that an organism uses to control its balance, the orientation of the organism (or the head of the organism) in relation to the source of gravity. In humans and animals, balance is perceived through visual cues, the labyrinth system of the inner ears and information from skin pressure receptors and muscle and joint receptors.

Genes annotated directly (1):
- ush1c (USH1 protein network component harmonin): acts upstream of or within, IEA

Further genes annotated to more specific terms (3):
impdh2, pcdh15, ush1g

Identifier: GO:0050885
Parent terms: is a neuromuscular process
Child terms with annotated genes: equilibrioception (3)
